Organism: Homo sapiens
Source: Enrichr library DisGeNET
Set type: genes associated with a disease
Resource: https://www.disgenet.org

Genes (52):
HNF1B, PROS1, AR, CHEK2, CYP1A1, BRIP1, MSH6, RNASEL, AMACR, KLF6, PCAP, OGG1, PDSS2, MXI1, BRCA1, ERG, BRCA2, PINX1, LGALS8, HPCX, ARL11, MSH2, IFNA13, EPHB2, MSR1,
MSMB, SPOP, PALB2, CT55, MYC, NBN, KLK3, CBX4, HPC3, MLH1, RASA2, ELAC2, PTEN, SRD5A2, PSAT1, PLAG1, RASA1, HOXB13, PKHD1, PON1, NPEPPS, CDKN1B, CYP17A1, MSH5, CDH1,
CYP1B1, HPCA

Gene set: Prostate cancer, familial
